microRNA set: RUNX1
Species: Homo sapiens
Database: miEAA, NPInter mature

microRNAs (45):
hsa-miR-105-3p, hsa-miR-106a-3p, hsa-miR-106b-3p, hsa-miR-1179, hsa-miR-128-3p, hsa-miR-145-3p, hsa-miR-1470, hsa-miR-17-3p, hsa-miR-20a-3p, hsa-miR-20b-3p, hsa-miR-2115-3p, hsa-miR-216a-3p, hsa-miR-217-5p, hsa-miR-27a-3p, hsa-miR-27b-3p, hsa-miR-302a-3p, hsa-miR-302b-3p, hsa-miR-302c-3p, hsa-miR-302d-3p, hsa-miR-302e, hsa-miR-3163, hsa-miR-3681-3p, hsa-miR-372-3p, hsa-miR-373-3p, hsa-miR-4310,
hsa-miR-4330, hsa-miR-517-5p, hsa-miR-519d-3p, hsa-miR-520a-3p, hsa-miR-520b-3p, hsa-miR-520c-3p, hsa-miR-520d-3p, hsa-miR-520e-3p, hsa-miR-520g-3p, hsa-miR-520h, hsa-miR-526b-3p, hsa-miR-582-3p, hsa-miR-589-3p, hsa-miR-618, hsa-miR-628-3p, hsa-miR-6807-3p, hsa-miR-7-1-3p, hsa-miR-7-2-3p, hsa-miR-93-3p, hsa-miR-942-5p
